presynaptic dense core vesicle exocytosis
Macaca mulatta, Gene Ontology annotations

The secretion of molecules (e.g. neuropeptides and neuromodulators such as serotonin and dopamine) contained within a membrane-bounced dense in response to increased presynaptic cytosolic calcium levels.

Identifier: GO:0099525
Parent terms: is a calcium ion-regulated exocytosis of neurotransmitter; is a neuronal dense core vesicle exocytosis
Aspect: biological process
Evidence codes: IBA biological aspect of ancestor; IEA electronic annotation

Genes annotated directly (4):
- SNAP25 (synaptosome associated protein 25): involved in, IEA
- STXBP1 (syntaxin binding protein 1): involved in, IBA
- STXBP2 (syntaxin binding protein 2): involved in, IBA
- STXBP3 (syntaxin binding protein 3): involved in, IBA
